abnormal transcription elongation from RNA polymerase II promoter
Schizosaccharomyces pombe, PomBase single-locus phenotype annotations

A cellular process phenotype observed in the vegetative growth phase of the life cycle in which the elongation of a transcript initiated from an RNA polymerase II promoter is abnormal.

Identifier: FYPO:0004065
Synonyms: abnormal RNA elongation from RNA polymerase II promoter; abnormal transcription elongation from RNA polymerase II promoter during vegetative growth
Parent terms: is a transcription phenotype during vegetative growth; is a abnormal metabolic process during vegetative growth
Child terms with annotated genes: decreased rate of transcription elongation from RNA polymerase II promoter (1)

Genes whose perturbation gives this phenotype (9):
- clr3 (class 2 histone deacetylase Clr3): clr3delta (deletion, reporter gene assay) PMID:26173815
- cps1 (carboxypeptidase): cps1delta (deletion, reporter gene assay) PMID:26173815
- def1 (RNAPII degradation factor Def1): def1delta (deletion, reporter gene assay) PMID:26173815
- nab2 (poly(A)-binding protein Nab2): nab2delta (deletion, reporter gene assay) PMID:26173815
- nap1 (histone H2A-H2B chaperone Nap1): nap1delta (deletion, reporter gene assay) PMID:26173815
- nxt1 (mRNA export receptor Nxt1): nxt1delta (deletion, reporter gene assay) PMID:26173815
- png2 (chromatin modification family protein Png2): png2delta (deletion, reporter gene assay) PMID:26173815
- rhp18 (postreplication repair E3 ubiquitin-protein ligase): rhp18delta (deletion, reporter gene assay) PMID:26173815
- tfs1 (transcription elongation factor Tfs1): tfs1delta (deletion, cell growth assay) PMID:21892171; tfs1delta (deletion, reporter gene assay) PMID:26173815

Further genes annotated to more specific terms (1):
rpb1
